Organism: Homo sapiens
Source: Human Phenotype Ontology gene annotations

Genes with this phenotype in their diseases (1):
- INSR (insulin receptor): Rabson-Mendenhall syndrome (ORPHA:769, occasional)

Phenotype: Increased pineal volume
An abnormal elevation in the quantity of three-dimensional space taken up by the pineal gland.
Identifier: HP:0012686
Parent terms: is a Abnormal pineal volume
